Organism: Homo sapiens
Source: Probes & Drugs

Targets (4):
- FGFR1 (fibroblast growth factor receptor 1): cellular pActivity 7.15
- IGF1R (insulin like growth factor 1 receptor): cellular pActivity 5.25
- INSR (insulin receptor): cellular pActivity 5.4
- KDR (kinase insert domain receptor): cellular pActivity 5.4

Compound: CHEMBL2088092
